microRNA set: beta-catenin binding (GO:0008013)
Species: Mus musculus
Database: miEAA, GO Annotations indirect mature

microRNAs (197):
mmu-let-7a-5p, mmu-let-7b-5p, mmu-let-7c-5p, mmu-let-7d-5p, mmu-let-7e-5p, mmu-let-7f-5p, mmu-let-7g-5p, mmu-let-7i-5p, mmu-miR-10a-5p, mmu-miR-10b-5p, mmu-miR-1187, mmu-miR-1192, mmu-miR-1195, mmu-miR-1199-5p, mmu-miR-122-5p, mmu-miR-124-3p, mmu-miR-124-5p, mmu-miR-125b-1-3p, mmu-miR-1264-3p, mmu-miR-126a-5p, mmu-miR-128-3p, mmu-miR-129-1-3p, mmu-miR-129-2-3p, mmu-miR-129-5p, mmu-miR-132-3p,
mmu-miR-136-5p, mmu-miR-138-5p, mmu-miR-139-5p, mmu-miR-140-5p, mmu-miR-142a-3p, mmu-miR-143-5p, mmu-miR-145a-5p, mmu-miR-146a-5p, mmu-miR-148a-3p, mmu-miR-149-5p, mmu-miR-150-5p, mmu-miR-151-5p, mmu-miR-155-5p, mmu-miR-15a-5p, mmu-miR-17-5p, mmu-miR-181a-5p, mmu-miR-181c-3p, mmu-miR-182-5p, mmu-miR-185-5p, mmu-miR-186-5p, mmu-miR-188-3p, mmu-miR-1894-5p, mmu-miR-1896, mmu-miR-190a-5p, mmu-miR-1912-3p,
mmu-miR-1943-5p, mmu-miR-1961, mmu-miR-1969, mmu-miR-19b-3p, mmu-miR-1a-3p, mmu-miR-202-3p, mmu-miR-202-5p, mmu-miR-204-5p, mmu-miR-205-5p, mmu-miR-206-3p, mmu-miR-20a-5p, mmu-miR-210-3p, mmu-miR-211-5p, mmu-miR-212-3p, mmu-miR-215-5p, mmu-miR-216a-5p, mmu-miR-216b-5p, mmu-miR-21a-5p, mmu-miR-222-3p, mmu-miR-223-3p, mmu-miR-23b-3p, mmu-miR-23b-5p, mmu-miR-24-3p, mmu-miR-26a-5p, mmu-miR-26b-5p,
mmu-miR-27a-3p, mmu-miR-27a-5p, mmu-miR-27b-3p, mmu-miR-290a-5p, mmu-miR-292a-5p, mmu-miR-297a-5p, mmu-miR-297b-5p, mmu-miR-297c-5p, mmu-miR-298-5p, mmu-miR-29b-3p, mmu-miR-301b-3p, mmu-miR-3057-3p, mmu-miR-3064-5p, mmu-miR-3065-5p, mmu-miR-3072-3p, mmu-miR-3078-5p, mmu-miR-3080-3p, mmu-miR-3082-5p, mmu-miR-3084-3p, mmu-miR-3085-3p, mmu-miR-3089-5p, mmu-miR-3097-3p, mmu-miR-30a-5p, mmu-miR-30b-5p, mmu-miR-30c-5p,
mmu-miR-30d-5p, mmu-miR-30e-5p, mmu-miR-3102-5p, mmu-miR-324-3p, mmu-miR-329-3p, mmu-miR-335-3p, mmu-miR-335-5p, mmu-miR-338-5p, mmu-miR-339-5p, mmu-miR-340-5p, mmu-miR-343, mmu-miR-344-3p, mmu-miR-344d-3p, mmu-miR-344e-3p, mmu-miR-3473a, mmu-miR-3473c, mmu-miR-34a-3p, mmu-miR-34a-5p, mmu-miR-34b-5p, mmu-miR-34c-5p, mmu-miR-3572-3p, mmu-miR-362-3p, mmu-miR-362-5p, mmu-miR-377-3p, mmu-miR-384-5p,
mmu-miR-3963, mmu-miR-3971, mmu-miR-410-3p, mmu-miR-421-3p, mmu-miR-425-5p, mmu-miR-449a-5p, mmu-miR-449b, mmu-miR-449c-5p, mmu-miR-450b-5p, mmu-miR-466a-5p, mmu-miR-466b-5p, mmu-miR-466c-5p, mmu-miR-466d-5p, mmu-miR-466e-5p, mmu-miR-466f-3p, mmu-miR-466g, mmu-miR-466h-5p, mmu-miR-466i-3p, mmu-miR-466i-5p, mmu-miR-466j, mmu-miR-466k, mmu-miR-466l-3p, mmu-miR-466l-5p, mmu-miR-466m-3p, mmu-miR-466m-5p,
mmu-miR-466n-5p, mmu-miR-466o-3p, mmu-miR-466o-5p, mmu-miR-466p-5p, mmu-miR-466q, mmu-miR-467f, mmu-miR-486a-5p, mmu-miR-491-5p, mmu-miR-495-3p, mmu-miR-503-5p, mmu-miR-5101, mmu-miR-5107-5p, mmu-miR-5110, mmu-miR-5127, mmu-miR-5135, mmu-miR-532-3p, mmu-miR-539-5p, mmu-miR-541-5p, mmu-miR-546, mmu-miR-590-3p, mmu-miR-665-3p, mmu-miR-669b-5p, mmu-miR-669c-3p, mmu-miR-669f-3p, mmu-miR-669m-5p,
mmu-miR-670-5p, mmu-miR-687, mmu-miR-694, mmu-miR-695, mmu-miR-703, mmu-miR-706, mmu-miR-709, mmu-miR-712-5p, mmu-miR-717, mmu-miR-741-3p, mmu-miR-758-3p, mmu-miR-760-5p, mmu-miR-7a-5p, mmu-miR-7b-5p, mmu-miR-804, mmu-miR-876-5p, mmu-miR-877-3p, mmu-miR-882, mmu-miR-883a-3p, mmu-miR-883b-3p, mmu-miR-9-5p, mmu-miR-98-5p
